phosphatidylinositol phosphate phosphatase complex (GO:1904144)
Mus musculus, miEAA, GO Annotations indirect mature

microRNAs (1):
mmu-miR-3062-5p
